mitotic actomyosin contractile ring, intermediate layer
Candida dubliniensis CD36, Gene Ontology annotations

The region of the mitotic actomyosin ring in between the proximal layer and the actin filament layer. This region contains the accessory protein network, some actin filaments and connections between the proximal layer and the actin filament layer.

Identifier: GO:0120105
Synonyms: actomyosin contractile ring, intermediate layer
Parent terms: is a cellular anatomical structure; part of mitotic actomyosin contractile ring
Aspect: cellular component
Evidence codes: IEA electronic annotation

Genes annotated directly: located in, IEA (6):
DBF2, ACT1, CNA1, CST20, CDC14, CD36_06270
